Survivin complex
Homo sapiens, Enrichr library Jensen COMPARTMENTS

Set type: proteins located in a subcellular compartment
Resource: http://compartments.jensenlab.org/

Genes (429):
ABCB1, ABCC1, ABCC8, ABCG2, AFP, AIP, AKR1B1, AKT1, AKT2, AKTIP, ALDH1A1, ALK, AMBRA1, ANGPT1, ANGPT2, ANXA5, APAF1, AR, AREG, ATAD2, ATG5, ATM, ATP2C1, AURKA, AURKB,
AURKC, AVEN, AXIN2, AXL, BAG4, BAGE5, BAK1, BAX, BBC3, BCL2A1, BCL2L1, BCL2L11, BCL2L2, BCL2L2-PABPN1, BECN1, BID, BIRC2, BIRC3, BIRC5, BIRC6, BIRC7, BIRC8, BLNK, BMI1, BRCA1,
BSG, BUB1, BUB1B, C2orf68, CA9, CASP2, CASP3, CASP7, CASP8, CASP9, CASR, CAT, CAV1, CCDC7, CCL2, CCN2, CCNA2, CCNB1, CCNB2, CCND1, CCND2, CCND3, CCNE1, CCNE2, CCNL2,
CD274, CD276, CD34, CD4, CD40, CD44, CD80, CD8A, CDC25A, CDC25B, CDC25C, CDCA8, CDH1, CDH2, CDK1, CDK15, CDK2, CDK4, CDK6, CDK7, CDKN1B, CDKN2A, CDKN2B, CDX2, CEACAM5,
CEBPG, CENPA, CFLAR, CHEK1, CHEK2, CLSPN, CLU, COA8, COL18A1, CSF2, CSF3, CTAG1B, CTNNB1, CTTN, CUL9, CXCL8, CXCR4, CYCS, DAPK1, DDIT3, DDX53, DFFA, DIABLO, DKK1, DKK3,
DNAJB7, DNAJB8, DNMT1, DNTT, DVL2, E2F1, E2F4, EGF, EGFR, EGR1, EIF2AK3, EIF4E, EIF4EBP1, ENDOG, ENG, EP300, EPCAM, EPHA2, ERBB2, ERBB3, ERCC1, ESR1, ESS2, FADD, FAS,
FASLG, FGF2, FHIT, FLT1, FLT3, FLT3LG, FLT4, FMOD, FOLH1, FOXM1, FOXO1, FOXO3, FOXP3, FSCN3, GADD45A, GAPDH, GIMAP1, GINS1, GLI1, GNL3, GPC3, GSK3B, GSPT1, GZMB, H2AX,
HASPIN, HBA1, HDAC1, HIF1A, HIPK4, HMMR, HNF4A, HOXB13, HPGDS, HRAS, HRK, HSA-MIR-106A-5P, HSA-MIR-204-5P, HSA-MIR-20A-5P, HSA-MIR-218-5P, HSA-MIR-27A-3P, HSA-MIR-302B-5P, HSA-MIR-335-5P, HSA-MIR-34A-5P, HSA-MIR-34C-3P, HSA-MIR-490-3P, HSA-MIR-503-5P, HSA-MIR-513A-3P, HSA-MIR-513A-5P, HSA-MIR-542-3P,
HSA-MIR-542-5P, HSA-MIR-769-5P, HSP90AA1, HSPA4, HSPA5, HSPB1, HSPB2-C11orf52, HSPB3, HTRA2, HYAL1, ICAM1, IFNG, IGF1, IGF1R, IGF2, IKBKB, IL10, IL11, IL11RA, IL1B, IL2, IL22, IL24, IL4, IL6,
INCENP, ING4, JAG1, JAK1, JAK2, JUN, KCNA5, KCNJ11, KCNJ6, KDR, KIF2C, KIT, KLF5, KLK12, KLK3, KRAS, KRT18, KRT19, KRT20, KRT27, LAMTOR5, LEF1, LRRC2, MAGEA1, MAGEA2,
MAGEA2B, MAGEA3, MAGEA4, MAGEC1, MAP1LC3B, MAP2K1, MAP2K7, MAP4K4, MAPK1, MAPK14, MAPK3, MAPK8, MC3R, MCL1, MDK, MDM2, MET, MGMT, MIR375, MIR520B, MIR7-3HG, MKI67, MLH1, MMP2, MMP7,
MMP9, MSLN, MTOR, MUC1, MYBL2, MYC, MYCN, NAIP, NANOG, NBL1, NDC80, NDUFA13, NES, NFKB1, NFKBIA, NKIRAS1, NLRP9, NME1, NME2, NME9, NOTCH1, NOTCH4, NPM1, NR4A1, NUDCD1,
NUMA1, OBSL1, PARP1, PARP6, PDCD5, PDGFRB, PDLIM7, PGGT1B, PGR, PHB2, PIK3CA, PIN1, PLA2G12B, PLA2G2F, PLAUR, PLK1, PMAIP1, POU5F1, PPARG, PPFIBP2, PPP1R12A, PRAME, PRKD1, PRKDC, PRNA,
PROM1, PTCH1, PTEN, PTGS2, PTK2, PTTG1, RAF1, RARB, RASSF1, RB1, RECK, REG4, RELA, REM1, RFLNB, RGMA, RHD, RHOC, RND3, RPS6KB1, RRAD, RUBCN, RUNX2, S100A4, SCGB2A2,
SCN4A, SCYL1, SFN, SFRP1, SGCB, SGO1, SHARPIN, SHH, SKP2, SLC35F2, SLC45A3, SLC5A8, SLPI, SNAI1, SNAI2, SOCS3, SOX2, SP1, SPAM1, SPDEF, SPICE1, SPP1, SPPL3, SRC, STAT1,
STAT3, STAT5A, STAT5B, STMN1, TAF9, TBC1D8, TEK, TERT, TFAP2B, TGFB1, TIMP1, TIMP2, TNF, TNFRSF10A, TNFRSF10B, TNFRSF10D, TNFRSF1A, TNFRSF4, TNFRSF6B, TNFRSF9, TNFSF10, TNFSF9, TOP1, TOP2A, TP53,
TP53AIP1, TP53TG1, TP73, TRADD, TRAF1, TSPAN18, TXNDC5, TYMP, TYMS, TYRO3, USP32, UVRAG, VEGFA, VEGFC, WEE1, WNT1, WNT2, WNT5A, WT1, WWOX, XAF1, XIAP, XPO1, XRCC6, YY1AP1,
ZBTB10, ZBTB4, ZIK1, ZKSCAN1
